Organism: Homo sapiens
Source: Enrichr library PFOCR Pathways 2023
Set type: genes read from a pathway figure of a published paper
Resource: https://pfocr.wikipathways.org/

Genes (67):
BMP2, BMPR2, CCL12, CCL13, CCL14, CCL2, CCL21, CCL21A, CCL21B, CCL21D, CCL23, CCL25, CCL27, CCL27B, CCL4, CCR3, CCR4, CCR6, CCR7, CCR9, CNTFR, EDA, EDAR, EPO, EPOR,
FAS, FLT3, FLT4, GH2, GHR, GM10591, GM13304, GM13306, IFNK, IL2, IL20, IL20RA, IL21, IL22, IL22B, IL23R, IL24, IL26, IL2RA, IL3, IL4, IL6ST, IL9, IL9R, INHBA,
INHBB, INHBE, KDR, KIT, LEP, LIFR, LTA, LTBR, MET, MPL, OSM, PRL, PRLR, SF1, TNF, TSLP, XCL2

Set: PMC4647707 F4
Study: PMC4647707
